Organism: Homo sapiens
Source: Harmonizome dataset WikiPathways Pathways 2024
Set type: pathway
Association: protein-pathway associations from curated pathways
Measurement: association by literature curation

Genes (63):
- SERPINH1 (serpin family H member 1)
- BMPR1A (bone morphogenetic protein receptor type 1A)
- AKT1 (AKT serine/threonine kinase 1)
- STAT5B (signal transducer and activator of transcription 5B)
- ALPL (alkaline phosphatase, biomineralization associated)
- RUNX2 (RUNX family transcription factor 2)
- PLAT (plasminogen activator, tissue type)
- COL2A1 (collagen type II alpha 1 chain)
- CHST11 (carbohydrate sulfotransferase 11)
- DDR2 (discoidin domain receptor tyrosine kinase 2)
- TIMP3 (TIMP metallopeptidase inhibitor 3)
- CST5 (cystatin D)
- KIF3A (kinesin family member 3A)
- FGF18 (fibroblast growth factor 18)
- IGF2 (insulin like growth factor 2)
- FGF2 (fibroblast growth factor 2)
- BMP7 (bone morphogenetic protein 7)
- FGFR1 (fibroblast growth factor receptor 1)
- MMP9 (matrix metallopeptidase 9)
- GH1 (growth hormone 1)
- STAT1 (signal transducer and activator of transcription 1)
- MGP (matrix Gla protein)
- HDAC4 (histone deacetylase 4)
- IGF1 (insulin like growth factor 1)
- GHR (growth hormone receptor)
- ADAMTS1 (ADAM metallopeptidase with thrombospondin type 1 motif 1)
- PRKACA (protein kinase cAMP-activated catalytic subunit alpha)
- NKX3-2 (NK3 homeobox 2)
- PTH (parathyroid hormone)
- PLAU (plasminogen activator, urokinase)
- CALM1 (calmodulin 1)
- COL10A1 (collagen type X alpha 1 chain)
- PTHLH (parathyroid hormone like hormone)
- PTH1R (parathyroid hormone 1 receptor)
- CAB39 (calcium binding protein 39)
- PTCH1 (patched 1)
- FRZB (frizzled related protein)
- BMP6 (bone morphogenetic protein 6)
- SCIN (scinderin)
- IHH (Indian hedgehog signaling molecule)
- CDKN1C (cyclin dependent kinase inhibitor 1C)
- SOX5 (SRY-box transcription factor 5)
- FGFR3 (fibroblast growth factor receptor 3)
- CTSV (cathepsin V)
- ACAN (aggrecan)
- THRA (thyroid hormone receptor alpha)
- SLC38A2 (solute carrier family 38 member 2)
- SOX6 (SRY-box transcription factor 6)
- SPP1 (secreted phosphoprotein 1)
- IGF1R (insulin like growth factor 1 receptor)
- TGFB2 (transforming growth factor beta 2)
- GLI3 (GLI family zinc finger 3)
- ADAMTS5 (ADAM metallopeptidase with thrombospondin type 1 motif 5)
- RUNX3 (RUNX family transcription factor 3)
- ADAMTS4 (ADAM metallopeptidase with thrombospondin type 1 motif 4)
- MMP13 (matrix metallopeptidase 13)
- IFT88 (intraflagellar transport 88)
- ENPP1 (ectonucleotide pyrophosphatase/phosphodiesterase 1)
- MEF2C (myocyte enhancer factor 2C)
- VEGFA (vascular endothelial growth factor A)
- SOX9 (SRY-box transcription factor 9)
- TGFB1 (transforming growth factor beta 1)
- HMGCS1 (3-hydroxy-3-methylglutaryl-CoA synthase 1)

Gene set: Endochondral ossification with skeletal dysplasias
Link: https://www.wikipathways.org/pathways/WP4808.html
